# SP1 (Sp1 transcription factor) (part 4 of 9)

Organism: Homo sapiens
Source: UniBind robust binding sites
Method: ChIP-seq peaks with a well-placed motif match, within 1000 bases of a transcription start site; from most of the collection's experiments

Genes with a site, most supported first, continued:
NDRG2, TOX4, RAB2B, RBM23, ENSG00000237054, C14orf93, C14orf119, THTPA, DHRS4L2, PCK2, EMC9, IRF9, GMPR2, NEDD8, NEDD8-MDP1, NYNRIN, ENSG00000258655, EAPP, CFL2, BAZ1A-AS1, SRP54, ENSG00000258704, PSMA6, MBIP, AL132857.1,
PNN, PNN-AS1, POLE2, KLHDC2, PYGL, PTGER2, ENSG00000289424, GMFB, SOCS4, WDHD1, LGALS3, NAA30, ARID4A, JKAMP, L3HYPDH, DHRS7, HIF1A, ENSG00000258777, SNAPC1, PPP2R5E, ESR2, AL161756.1, MTHFD1, ENSG00000234911, AKAP5,
ZBTB25, ZBTB1, FUT8, ENSG00000276116, GPHN, VTI1B, RDH11, RAD51B, SUSD6, DPF3, PTGR2, ENSG00000258653, COQ6, FAM161B, AF111167.1, ENSG00000289340, IFT43, SNW1, SLIRP-OT1, NRXN3, EML5, TTC8, FOXN3, ENSG00000275198, ENSG00000287663,
LINC02321, LGMN, ITPK1, DDX24, IFI27L1, IFI27L2, SLC25A29, MOK, CEP170B, LOC124903398, DPH6, DPH6-DT, ENSG00000288808, THBS1, BUB1B, DISP2, ENSG00000289148, BAHD1, CCDC32, KNL1, OIP5, MAPKBP1, VPS39, ENSG00000261002, HAUS2,
LRRC57, ENSG00000285942, CDAN1, WDR76, AC051619.8, SHC4, EID1, AC018926.2, CCPG1, PIERCE2, SLTM, MYO1E, RPS27L, DPP8, TIPIN, MAP2K5, MAP2K5-DT, PIAS1, ENSG00000245750, ENSG00000259215, LRRC49, EDC3, FAM219B, NEIL1, PTPN9,
CSPG4, ENSG00000246877, ISL2, HMG20A, LINGO1, CIB2, IREB2, ENSG00000261303, TMED3, ENSG00000284803, RPS17, ENSG00000278013, BTBD1, MIR4515, ENSG00000176700, ZNF592, TICRR, WDR93, PEX11A, MESP1, BLM, CRTC3-AS1, SLCO3A1, MCTP2, ARRDC4,
LRRC28, MEF2A, LINS1, ASB7, ALDH1A3, TM2D3, ENSG00000289028, MPG, PGAP6, RPL23AP5, STUB1, STUB1-DT, SOX8, CEROX1, TSR3, GNPTG, NME3, NUBP2, HAGH, FAHD1, DNASE1L2, AC009065.1, TEDC2-AS1, HCFC1R1, THOC6,
MMP25, LOC124903629, LINC00921, ENSG00000290183, SLX4, LOC105371062, TFAP4, PAM16, DNAJA3, ENSG00000140650, TMEM186, SNN, GSPT1, MIR193BHG, PKD1P6, AC126763.1, MIR3180-4, GDE1, CRYM, ENSG00000260714, KDM8, IL4R, AC106739.1, SBK1, LOC124903670,
TUFM, AC133550.3, PRRT2, ENSG00000280893, ENSG00000281348, CDIPT, CDIPTOSP, AC120114.2, ZNF688, AC002310.2, RNF40, CFAP119, HSD3B7, AC074050.2, CLUHP3, LONP2, N4BP1, ENSG00000289119, HEATR3, ENSG00000259843, BBS2, MT1X, ENSG00000259827, MMP15, NDRG4,
CNOT1, DYNC1LI2, DYNC1LI2-DT, B3GNT9, PLEKHG4, LRRC36, KCTD19, TPPP3, CARMIL2, CENPT, THAP11, CDH1, HAS3, ZFHX3-AS1, PSMD7, PSMD7-DT, AC025287.2, ATMIN, ENSG00000260213, ENSG00000197943, TAF1C, PIEZO1, CHMP1A, SPATA33, FANCA,
TLCD3A, YWHAE, TLCD2, DPH1, PAFAH1B1, RAP1GAP2, ATP2A3, MED11, ZNF232-AS1, NUP88, RPAIN, C1QBP, TXNDC17, KIAA0753, LOC122526780, CLDN7, YBX2, MPDU1, MPDU1-AS1, EFNB3, KDM6B, ENSG00000288748, ENSG00000288929, CYB5D1, VAMP2,
ENSG00000263620, LINC00324, RANGRF, MYH10, NTN1, AC104024.3, ALKBH5, SMCR8, TOP3A, EPN2, ALDH3A2, AC068418.1, LINC02693, ENSG00000266673, NLK, PYY2, SLC46A1, AC015917.2, PIGS, SUPT6H, SDF2, RAB34, PHF12, ENSG00000263709, TAOK1,
AC068025.1, MIR4523, AC104564.3, SSH2, ADAP2, NF1, MIR4733HG, MIR4733, LRRC37B, MYO1D, MYO1D-DT, MRM1, NPEPPSP1, SRCIN1, EPOP, CISD3, PCGF2, LASP1, RDM1P5, CACNB1, FBXL20, AC005288.1, PGAP3, NR1D1, TOP2A,
SMARCE1, AC073508.3, FKBP10, ATP6V0A1, RND2, ARL4D, ENSG00000264070, KANSL1-AS1, RPRML, NPEPPS, TBKBP1, LRRC46, MRPL10, SP6, PNPO, ENSG00000234494, CBX1, NXPH3, SLC35B1, AC015795.1, H1-9P, TMEM92, TOM1L1, CUEDC1, SMG8,
RNFT1, RNFT1-DT, METTL2A, TLK2, MRC2, LOC107985020, MARCHF10, MARCHF10-DT, TANC2, AC005972.3, CYB561, KCNH6, LIMD2, POLG2, SMURF2, ENSG00000291117, LRRC37A3, GNA13, AC007448.5, NOL11, AC005332.4, ENSG00000290793, GPRC5C, RAB37, USH1G,
OTOP2, MRPL58, ITGB4, PRPSAP1, LOC105274304, ENSG00000279886, PGS1, CANT1, RNF213, AC110285.5, AC139149.1, CCDC137, OXLD1, SLC25A10, RAC3, SMCHD1, CBX3P2, LPIN2, ZBTB14, AC006238.1, TUBB6, PTPN2, RNMT, MIMS1, ESCO1,
CABLES1, IMPACT, SS18, B4GALT6, AC017100.1, ZNF24, ZNF396, PIAS2, MBD1, SMAD4, ENSG00000289868, POLI, ENSG00000277324, CCDC68, SEC11C, RAX, TMX3, RTTN, LOC105372180, ZNF516-DT, NFATC1, CTDP1, CTDP1-DT, AC068473.5, PLPP2,
C2CD4C, GAMT, MEX3D, AC012615.1, SPPL2B, LSM7, LMNB2, TLE2, SMIM24, ZFR2, MAP2K2, CHAF1A, SEMA6B, TICAM1, SAFB2, SAFB, ENSG00000284490, TUBB4A, ZNF358, CAMSAP3, STXBP2, AC008763.1, ZNF414, ZNF561, ZNF561-AS1,
UBL5, PPAN, PPAN-P2RY11, ENSG00000167807, FDX2, DNM2, MIR638, RGL3, PRKCSH, ODAD3, ZNF433, MAST1, DNASE2, AC020934.2, GCDH, MIR5695, DAND5, STX10, PKN1, NDUFB7, BRD4, CHERP, AC008764.6, ANO8, UNC13A,
KCNN1, PIK3R2, ENSG00000268173, REX1BD, TMEM59L, CRTC1, UPF1, HOMER3, SUGP2, ENSG00000064489, RFXANK, BORCS8, NR2C2AP, CILP2, LPAR2, ATP13A1, ZNF724, UQCRFS1, UQCRFS1-DT, TSHZ3, NUDT19, ENSG00000267475, GPATCH1, AC008738.1, LSM14A,
WTIP, LSR, U2AF1L4, ENSG00000188223, PSENEN, ENSG00000267120, ZNF146, ZNF566, ZNF566-AS1, SPINT2, C19orf33, RYR1, MAP4K1, EIF3K, ECH1, SARS2, AC011455.6, ZFP36, MAP3K10, LTBP4, EXOSC5, BCKDHA, ERFL, POU2F2, ENSG00000254887,
ZNF180, NKPD1, MARK4, NANOS2, SLC8A2, SAXO3, AC008687.3, SNRNP70, TEAD2, RPS11, RCN3, RRAS, CTU1, SPACA6, ZNF480, AC010320.3, LOC137778871, ZNF28, ZNF888, ENSG00000269646, PRKCG, LENG1, MBOAT7, ENSG00000267265, RPL28,
NAT14, ZNF444, ZSCAN5A, ZNF264, ZNF17, ZNF749, ZNF550, ZNF416, ZNF329, ZNF544, ENSG00000283515, ZNF837, ZBTB45, RPS7, LOC124907726, ENSG00000236008, ID2-AS1, ITGB1BP1, CPSF3, ROCK2, E2F6, KCNS3, RDH14, SDC1, PUM2,
KLHL29, ENSG00000276087, CENPO, PTRHD1, ADCY3, KIF3C, IFT172, CCDC121, GPN1, MRPL33, BABAM2, RBKS, PPP1CB, LOC100505774, TRMT61B, NDUFAF7, CEBPZ, RMDN2, SOS1, LINC01833, ENSG00000274547, SIX2, ENSG00000289065, TMEM17, OTX1,
LOC105369167, PCBP1, TGFA, MCEE, MPHOSPH10, ENSG00000289615, TET3, IMMT, AC009309.1, KCNIP3, FAHD2A, ADRA2B, COX5B, MITD1, MRPL30, PDCL3, CNOT11, RNF149, MIR5696, SLC67A2, TMEM182, GCC2, RANBP2, TTL, MIR1302-3,
ENSG00000287165, WASH2P, ACTR3, AC110769.2, TMEM37, RNU4ATAC, ENSG00000265451, UGGT1, ENSG00000289982, VMA22, IMP4, PLEKHB2, SPOPL, ENSG00000228043, PKP4, CCDC148, ERICH2, ENSG00000234350, GAD1, HAT1, DLX1, SP3, UBE2E3, ENSG00000236153, FAM171B,
CCDC150, ENSG00000282836, SPATS2L, CASP8, AC080075.1, NRP2, ZDBF2, PIKFYVE, MAP2, SMARCAL1, ENSG00000235042, IGFBP2, ARPC2, TTLL4, ENSG00000290093, PTPRN, WDFY1, ENSG00000286239, IRS1, ITM2C, USP40, LRRFIP1, MTERF4, ENSG00000289253, ATG4B,
THAP4, DTYMK, AC114730.1, C20orf96, RBCK1, TBC1D20, SNRPB, SLC4A11, AL109976.1, CHGB, TRMT6, MCM8, ENSG00000286235, SNAP25, RIN2, AL121761.1, PYGB, FRG1BP, PDRG1, KIF3B, ENSG00000287850, NOL4L, PXMP4, CHMP4B, ZNF341-AS1,
MAP1LC3A, GGT7, CPNE1, RBM12, NORAD, AL035420.3, DLGAP4-AS1, MTCL2, SNHG11, TOX2, SYS1, SYS1-DBNDD2, NCOA5, PREX1, UBE2V1, PEDS1, PEDS1-UBE2V1, BCAS4, ZFP64, STX16, STX16-NPEPL1, ENSG00000215440, TAF4, LOC105372705, SS18L1,
HRH3, GMEB2, MHENCR, OPRL1, RGS19, PCMTD2, CXADR, BTG3, TIAM1-AS1, SCAF4, ENSG00000223799, IL10RB, DNAJC28, SETD4, ENSG00000236677, CBR1, ENSG00000289001, CBR3, SIM2, ETS2, ZBTB21, ZNF295-AS1, TRAPPC10, SSR4P1, ADARB1,
COL6A1, ATP6V1E1, ESS2, LINC00896, KLHL22, ENSG00000206145, ENSG00000290799, UBE2L3, ENSG00000224086, BCR, BCRP8, ASPHD2, MIAT, MN1, RHBDD3, EWSR1, SEC14L2, GAL3ST1, RNF185, MIR3928, PATZ1, ENSG00000213888, HMGXB4, RASD2, Z95114.4,
TXN2, KCTD17, LGALS1, MIR658, TPTEP2-CSNK1E, KCNJ4, KDELR3, DNAL4, EP300, CCDC134, AL021878.2, RRP7A, TSPO, EFCAB6-DT, FBLN1, GTSE1, GTSE1-DT, TUBGCP6, ENSG00000288871, ADM2, OGG1, TTLL3, RPUSD3, VHL, LOC105376975,
KAT2B, UBE2E2, UBE2E2-DT, CMTM7, CLASP2, PDCD6IP, PDCD6IP-DT, LOC105377035, ENSG00000223797, ENSG00000289558, ZBTB47, HIGD1A, ENSG00000280571, ENSG00000206549, ENSG00000226074, ENSG00000284672, KIF9, KLHL18, NME6, ENSG00000289043, USP19, CAMKV, SLC38A3, IFRD2, LOC101928965,
C3orf18, ALAS1, PPM1M, SEMA3G, NT5DC2, UQCC5, GLT8D1, SPCS1, STIMATE, STIMATE-MUSTN1, CACNA1D, CHDH, IL17RB, SELENOK, ENSG00000289063, PDHB, CEP15, ADAMTS9-AS2, MAGI1, EOGT, ENSG00000244513, UBA3, FOXP1, PPP4R2, LOC128031834,
ENSG00000184220, CIP2A, DZIP3, RMP64, NEPRO-AS1, B4GALT4, TMEM39A, TIMMDC1, ENSG00000272662, GSK3B, GSK3B-DT, LRRC58, BTNL12P, KPNA1, LOC107984000, PARP14, UMPS, ENSG00000288713, HEG1, SEC61A1, ACAD9, ACAD9-DT, ANAPC13, CEP63, ENSG00000288700,
SLC35G2, DZIP1L, ARMC8, MRAS, PIK3CB, RASA2, COMMD2, PFN2, SIAH2, ENSG00000289005, ARHGEF26, ARHGEF26-AS1, MISO1, IL12A, IFT80, TRIM59, TRIM59-IFT80, SERPINI1, SEC62, FHL1P1, PIK3CA, PIK3CA-DT, B3GNT5, YEATS2, MAP6D1,
ABCC5, TRA2B, ENSG00000289971, LPP, LPP-AS2, ENSG00000231770, DYNLT2B, TM4SF19-AS1, ENSG00000272741, BDH1, FYTTD1, ZNF721, ABCA11P, TMEM175, GAK, LETM1, NICOL1, NOP14, GRK4, TMEM128, ENSG00000289032, SH3TC1, NKX3-2, QDPR, SLIT2,
DHX15, WDR19, ENSG00000249207, PDS5A, ATP10D, ENSG00000286294, RASL11B, SRP72, ENSG00000289393, POLR2B, CXCL3, CDKL2, NAAA, STBD1, ENSG00000289515, MRPL1, FRAS1, BMP2K, BMP2K-DT, RASGEF1B, COQ2, HERC5, SNCA, RAP1GDS1, ENSG00000289532,
ADH5, LOC100507053, MTTP, TRMT10A, CISD2, OSTC, SEC24B, SEC24B-AS1, PLA2G12A, PITX2, SNHG8, SNORA24, USP53, ENSG00000178636, PDE5A, ANXA5, BBS7, BBS7-DT, BLTP1, FGF2, PLK4, SCLT1, C4orf33, SMARCA5, OTUD4,
DCLK2, RPS3A, ARFIP1, TIGD4, TRIM2, SH3RF1, GALNT7-DT, SPATA4, NEIL3, CDKN2AIP, STOX2, AC099343.2, FAT1, FRG1, FRG1-DT, SDHA, CCDC127, ENSG00000260774, ENSG00000286001, ENSG00000248925, PDCD6, PDCD6-AHRR, TPPP, ENSG00000289088, SLC12A7,
TERT, ENSG00000279908, CFAP90, MTRR, FASTKD3, TRIO, C5orf22, DROSHA, AMACR, ENSG00000289791, LIFR, LIFR-AS1, OXCT1, ENSG00000248668, RIMOC1, FBXO4, C5orf34, AC114956.1, PELO-AS1, ITGA2-AS1, SNX18, CDC20B, MIR449C, MIER3, PDE4D,
DEPDC1B, ENSG00000287434, ELOVL7, OCLN, MAP1B, FCHO2, ENSG00000272081, FAM169A, ENSG00000271714, F2R, ENSG00000225407, ADGRV1, ARRDC3-AS1, NR2F1, RHOBTB3, GIN1, PPIP5K2, NREP, CSNK1G3, ENSG00000288766, CHSY3, LYRM7, SLC22A5, MIR3936HG, VDAC1,
AC008608.2, SKP1, PITX1, AC008406.3, ENSG00000120709, ETF1, ENSG00000289155, MATR3, CXXC5, NRG2, PCDHAC1, RNF14, KCTD16, RBM27, RBM27-POU4F3, TCERG1, DPYSL3, HMGXB3, TIGD6, CYFIP2, ENSG00000253653, HMMR, NUDCD2, FGF18, UBTD2,
NEURL1B, UIMC1, NSD1, RMND5B, CLK4, ZNF879, MIR4638, ENSG00000233937, DUSP22, ENSG00000287265, LINC01600, LINC02521, SERPINB1, SERPINB6, AL138831.2, ENSG00000288904, AL031123.2, ENSG00000285639, AL353152.2, CAP2, ID4, TDP2, ACOT13, HCG11, ZSCAN31,
ENSG00000289467, ENSG00000290051, TRIM27, PPP1R11, HCG18, ENSG00000270604, TRIM39, C6orf136, ENSG00000288587, CSNK2B, GPANK1, HSPA1A, HSPA1L, C2, PPT2, PPT2-EGFL8, LOC100507547, ENSG00000285085, RNY4P10, MIR219A1, HCG25, ENSG00000289975, SYNGAP1, SNRPC, STK38,
C6orf89, FOXP4, C6orf132, PTK7, RSPH9, SCIRT, AARS2, ENPP5, CYP39A1, SLC25A27, MCM3, FBXO9, LOC128031835, BEND6, OGFRL1, SENP6, PHIP, AL356776.2, TPBG, DOP1A, LOC124901355, ORC3, RARS2, ENSG00000280277, ENSG00000289931,
ANKRD6, LYRM2, MMS22L, MIR2113HG, ENSG00000271099, ATG5, CRYBG1, AL356859.1, FOXO3, CD164, AL359711.2, FIG4, AK9, GTF3C6, FAM184A, HDDC2, ENPP1, RPS12, SNORD101, SLC2A12, PEX7, REPS1, ABRACL, PCMT1, PPP1R14C,
AKAP12, MTRF1L, ENSG00000288520, CNKSR3, LOC101928868, AL117344.2, AFDN, LINC01558, LOC105378153, LOC102724511, FAM120B, FAM20C, PDGFA-DT, PRKAR1B, INTS1, ENSG00000287541, RNF216P1, GRID2IP, MIOS, ENSG00000272894, RPA3, UMAD1, ENSG00000283549, SNHG26, GSDME,
CYCS, FKBP14, LOC105375216, YAE1-DT, YAE1, PSMA2, MRPL32, ENSG00000256646, URGCP, URGCP-MRPS24, LINC00957, ENSG00000285596, ENSG00000290758, TMED4, AC004938.2, TNS3, GRB10, CCT6A, PSPH, ENSG00000282381, LINC00174, LINC03011, CLDN3, METTL27, EIF4H,
CLIP2, ENSG00000287815, GTF2IRD2B, GNAI1, SEMA3C, ELAPOR2, STEAP2, STEAP2-AS1, CDK14, AC002456.1, CDK6, BET1, CASD1, ENSG00000231170, PDAP1, BUD31, PTCD1, CPSF4, ZKSCAN1, ZNF3, GIGYF1, PLOD3, ZNHIT1, ENSG00000232445, CUX1,
SRPK2, ATXN7L1, BCAP29, AC004839.2, DLD, CAV2-DT, CAV2, NDUFA5, RBM28, RNU7-27P, METTL2B, ADCK2, NDUFB2, EPHB6, LOC154761, ZNF783, LOC128092247, AGAP3, ENSG00000239911, KMT2C, HTR5A, RBM33, RBM33-DT, AC009403.2, PTPRN2,
ZNF596, ENSG00000223508, AC004908.2, FBXO25, CLN8, KBTBD11-OT1, ARHGEF10, PPP1R3B, PDGFRL, LZTS1, HR, CCAR2, LOXL2, ENTPD4, EPHX2, ELP3, DCTN6, DCTN6-DT, LETM2, MIR4469, SPIDR, PCMTD1, ENSG00000228801, TOX-DT, TOX,
PDE7A, ENSG00000272192, ARFGEF1, ARFGEF1-DT, TRAM1, LACTB2-AS1, RPL7, RDH10, STAU2, ELOC, RBIS, CA2, ENSG00000253549, CCNE2, CPQ, ANKRD46, SYBU, ENSG00000248050, UTP23, DERL1, NSMCE2, WASHC5, EFR3A, LY6E, ENSG00000247317,
ENSG00000272172, ZNF696, GSDMD, LOC100310756, TIGD5, GFUS, MAPK15, SACK1H, IQANK1, ENSG00000254973, GPAA1, ZFTRAF1, AC084125.1, ZNF16, ZNF252P-AS1, ZNF252P, VLDLR, VLDLR-AS1, GLIS3, ENSG00000228322, JAK2, RANBP6, SAXO1, RRAGA, SPMIP6,
GALT, ENSG00000258728, IL11RA, SLC25A51, SHB, ENSG00000255872, ALDH1B1, NMRK1, OSTF1, GNAQ, AL353743.2, KIF27P2, SEMA4D, AUH, NFIL3, WNK2, FAM120AOS, ENSG00000289031, LINC02603, SLC35D2, SLC71A3P, AL590705.1, ENSG00000254483, SUGT1P4-STRA6LP, CORO2A,
ANKS6, SEC61B, ALG2, PGAP4, NIPSNAP3A, AL359182.1, ABCA1, KLF4, TMEM245, SUSD1, TRIM32, ASTN2, FBXW2, B3GALT9, NDUFA8, MORN5, PDCL, PSMB7, ADGRD2, GOLGA1, HSPA5, HSPA5-DT, DPM2, DNM1, ENDOG,
LRRC8A, TOR1A, FNBP1, LAMC3, AIF1L, POMT1, RAPGEF1, GTF3C5, LOC105376306, OLFM1, INPP5E, RNF229, PPP2R3B, AL732314.6, WWC3, TCEANC, PIGA, TXLNG, NHS, PPEF1, SH3KBP1, PRRG1, ENSG00000250349, BCOR, CXorf38,
ENSG00000223714, ENSG00000231566, KRABD4, CHST7, SLC9A7, JADE3, NDUFB11, RBM10, ZNF41, ENSG00000196741, ARAF, ENSG00000289890, TIMP1, ZNF81, SUV39H1, USP27X-DT, USP27X, FAM156A, IQSEC2, SMC1A, RIBC1, HSD17B10, DLG3, DLG3-AS1, MED12,
RTL5, ERCC6L, BRWD3, LOC124905202, TRMT2B, CENPI, ZMAT1, BEX4, BEX2, PRPS1, IRS4, ENSG00000237863, TMEM164, RPL39, LOC107985694, THOC2, MOSPD1, RTL8C, ZNF449, ZNF75D, ENSG00000291054, GABRE, GABRQ, ZNF185, LOC105373373,
SRPK3, L1CAM, UBL4A, FUNDC2, SPRY3, FAM41C, SAMD11, CDK11B, FO704657.1, NADK, SKI, TTC34, ARHGEF16, ICMT, ICMT-DT, HES2, NOL9, TAS1R1, FBXO6, DRAXIN, DNAJC16, ENSG00000227959, EPHA2, NECAP2, BX284668.6,
ENSG00000290122, MFAP2, ENSG00000290096, ARHGEF10L, ENSG00000158747, TMCO4, FAM43B, EIF4G3, RAP1GAP, USP48, E2F2, PITHD1, ELOA-AS1, LYPLA2, PNRC2, IFNLR1, CRYBG2, ZDHHC18, XKR8, AL512288.1, DNAJC8, TAF12, GMEB1, SPOCD1, IQCC,
ENSG00000224066, GJB3, ZMYM4, EVA1B, GNL2, AL513220.1, FHL3, MYCBP, RLF, ZFP69, KCNQ4, SCMH1, SCMH1-DT, AC093151.8, FOXJ3, HYI, HYI-AS1, ATP6V0B, ENSG00000285649, ERI3, SNORD46, PTCH2, ZSWIM5, NSUN4, FAAH,
TTC39A, ENSG00000224680, ZYG11A, NDC1, TCEANC2, TMEM59, MIR4781, MRPL37, CYB5R5, USP24, PRKAA2, LINC02777, RAVER2, SLC35D1, DEPDC1, DEPDC1-AS1, PIGK, ENSG00000289212, MIGA1, RNA5SP21, PRKACB, ENSG00000271576, DDAH1, ODF2L, LRRC8D,
ENSG00000272931, MTF2, PTBP2, SNX7, ENSG00000280040, DBT, ENSG00000230287, RNPC3, RNPC3-DT, SLC25A24, AL359258.2, ENSG00000280186, CYB561D1, STRIP1, LOC105378895, RHOC, DCLRE1B, AP4B1, TSPAN2, SLC22A15, ZNF697, NOTCH2, EMBP1, AL592494.2, POLR3GL,
ANKRD34A, RNVU1-21, MIR5087, SV2A, PLEKHO1, PRPF3, FALEC, ADAMTSL4, PI4KB, AL391069.3, RIIAD1, MRPL9, OAZ3, RORC, ILF2, SLC27A3, JTB, JTB-DT, KRTCAP2, THBS3-AS1, MIR92B, FDPS, ASH1L-AS1, TMEM79, SMG5,
TSACC, CCT3, MRPL24, NTRK1, VANGL2, TSTD1, ENSG00000270149, KLHDC9, TOMM40L, FAM78B, Z99943.1, ENSG00000250762, GPR161, KIFAP3, GORAB, GORAB-AS1, ABL2, TOR1AIP2, C1orf53, CAMSAP2, ARL8A, ATP2B4, AL592146.2, DSTYK, LEMD1,
BLACAT1, SYT14, LPGAT1, LPGAT1-AS1, BATF3, EPRS1, WDR26, LIN9, IBA57-DT, ACTN2, MTR, CATSPERE, SMYD3, FGFR3P6, ASB13, PRKCQ, PRKCQ-AS1, GATA3, USP6NL, USP6NL-AS1, ECHDC3, DCLRE1C, VIM, NEBL, ENSG00000231920,
SVIL-AS1, LOC105376473, JCAD, NRP1, ENSG00000226386, LINC02633, ZNF485, CAP1P2, GPRIN2, ARHGAP22, ERCC6, CSTF2T, ZWINT, LOC124902546, TFAM, CABCOCO1, REEP3, AC022387.2, FAM241B, COL13A1, DNAJB12, ENSG00000288559, BMS1P4-AGAP5, BMS1P4, ENSG00000290737,
AC012560.1, ENSG00000235924, CDHR1, NUTM2A-AS1, LINC00863, EXOC6, FRA10AC1, TBC1D12, PDLIM1, CCNJ, ZNF518A, AC021037.1, PIK3AP1, LCOR, MARVELD1, GOLGA7B, GOLGA7B-DT, HPS1, HPS1-AS1, ENSG00000289758, GOT1, GOT1-DT, CHUK, ENSG00000227492, HIF1AN,
KCNIP2-AS1, ELOVL3, CALHM2, LOC102724351, RBM20, ADRA2A, ABLIM1, SPMIP5, HSPA12A-AS1, MIR3663HG, MIR3663, PDZD8, GRK5, HMX3, CHST15, FAM53B, AL157888.1, BCCIP, UROS, KNDC1, AC136475.3, ANO9, IRF7, ENSG00000287935, BRSK2,
TRIM6, TRIM6-TRIM34, ZNF214, NLRP14, CYB5R2, ENSG00000289518, AMPD3, LOC101928053, ENSG00000254670, PSMA1, USH1C, TSG101, ENSG00000289499, ENSG00000171714, LGR4, LIN7C, BDNF-AS, BDNF, PAX6, QSER1, HIPK3, API5, AC116021.1, MDK, PTPMT1,
PTPRJ, TIMM10, FAM111B, ENSG00000289635, TMEM132A, ENSG00000256196, MYRF, TMEM258, FEN1, MIR611, RAB3IL1, UBXN1, PLAAT3, LOC102723878, MIR7155, RPS6KA4, LINC02724, ENSG00000289058, PPP2R5B, AP003068.1, SLC25A45, ENSG00000290057, EHBP1L1, ENSG00000289339, PACS1,
AP006287.2, AP001885.2, ENSG00000231793, MYEOV, P2RY6, PLEKHB1, ENSG00000255136, ARRB1, SLC36A4, SMCO4, MED17, AMOTL1, NCAM1, ZW10, PHLDB1, DDX6, AP004609.3, MIR4492, HMBS, H2AX, ENSG00000289124, GRAMD1B, ESAM-AS1, MSANTD2, MSANTD2-AS1,
SLC37A2, PKNOX2, PKNOX2-DT, CHEK1, ENSG00000288907, PRDM10, FBXL14, ITFG2, ENSG00000258325, CRACR2A, ENSG00000283138, LTBR, ENSG00000255966, GPR162, CDCA3, ENO2, RIMKLB, M6PR, LINC00612, A2M-AS1, LOC105369728, ENSG00000291107, APOLD1, DDX47, GPRC5A,
MGST1, DNAI7, ETFRF1, BHLHE41, AC022509.3, PTHLH, IPO8, AC012673.1, DNM1L, CPNE8, ENSG00000257718, YAF2, ZCRB1, ENSG00000273015, SLC38A1, SLC38A2-AS1, TMEM106C, ENSG00000279840, MCRS1, GALNT6, TNS2, LINC03233, COPZ1, ITGA5, DGKA,
MYL6, MYL6B-AS1, GLS2, ENSG00000285528, STAT6, GLI1, AC135279.4, LEMD3, LOC124902953, SLC35E3, ZFC3H1, TBC1D15, GLIPR1L2, PHLDA1, BBS10, PPP1R12A, PPP1R12A-AS1, SLC6A15, KITLG, LOC105369885, GALNT4, ENSG00000270344, NR2C1, ELK3, SLC25A3,
ANO4, GNPTAB, TDG, ENSG00000288744, NFYB, APPL2, AC078874.1, NUAK1, SVOP, ENSG00000279630, KCTD10, UBE3B, MED13L, PRKAB1, POP5, ANAPC5, CLIP1, MPHOSPH9, MTRFR, CDK2AP1, SNRNP35, NOC4L, DDX51, ZNF605, LOC124903064,
ZNF84, ZNF84-DT, GJA3, CRYL1, XPO4, ATP8A2, RNF6, AL138966.2, RPL21, ENSG00000234772, ENSG00000275294, RASL11A, HSPH1, B3GLCT, N4BP2L1, NUFIP1, GPALPP1, GTF2F2, RB1, RB1-DT, PHF11, FAM124A, DIS3, PIBF1, COMMD6,
RBM26, RBM26-AS1, UBAC2, UBAC2-AS1, BIVM, GRTP1, GAS6, GAS6-DT, DAD1, ZFHX2, AP1G2, RNU6-7, AL161665.2, PPP2R3C, PRORP, ENSG00000258790, NKX2-1, ENSG00000253563, NKX2-8, FOXA1, TTC6, DNAAF2, KLHDC1, RN7SL2, AL627171.1,
ENSG00000282885, ATL1, NID2, PSMC6, AP5M1, EXOC5, ARMH4, TIMM9, KIAA0586, HIF1A-AS3, ENSG00000261242, SGPP1, ENSG00000289290, PLEKHH1, ZFP36L1, ENSG00000289626, EXD2, RBM25, ENSG00000258813, PAPLN, LTBP2, RPS6KL1, EIF2B2, VASH1, ENSG00000258569,
IRF2BPL, AC007686.3, AC007375.3, TMEM63C, AHSA1, VIPAS39, ADCK1, STON2, FOXN3-AS1, CCDC88C-DT, TC2N, UBR7, GON7, DICER1, DICER1-AS1, EML1, BEGAIN, DIO3OS, DIO3, MIR1247, PPP2R5C, MARK3, ZBTB42, ENSG00000279140, JAG2,
MTA1, MTA1-DT, NIPA1, LINC02352, OTUD7A, SRP14, SRP14-DT, CHST14, RPUSD2, SPINT1, SPINT1-AS1, RHOV, ENSG00000274798, DLL4, LTK, TYRO3, LOC105370791, MGA, TUBGCP4, ZSCAN29, ELL3, SLC30A4, BLOC1S6, ENSG00000260170, FBN1,
FBN1-DT, LYSMD2, TMOD2, MYO5C, NEDD4, RFX7, GCOM1, MYZAP, RNF111, HERC1, PCLAF, ENSG00000259316, RBPMS2, MTFMT, PDCD7, IGDCC3, SMAD6, FEM1B, ENSG00000260657, TLE3, THAP10, GRAMD2A, NEO1, ENSG00000275645, AC105137.2,
WHAMM, HDGFL3, WDR73, NMB, KIF7, CRTC3, ENSG00000288872, RN7SL484P, ENSG00000259655, AC015712.1, GCAWKR, HBM, NME4, DECR2, FBXL16, SSTR5, MLST8, ABCA3, ABCA17P, NTN3, TBC1D24, ZNF205, ZNF200, ADCY9, GLIS2,
PPL, GRIN2A, MRTFB, GPRC5B, REXO5, MOSMO, AC092119.3, CDR2, CDR2-DT, NSMCE1, NSMCE1-DT, AC145285.6, ENSG00000273724, CD2BP2, ENSG00000260219, ZNF747, ZNF747-DT, ENSG00000261459, MIR762HG, MIR4519, NETO2, ENSG00000260281, NOD2, IRX5, ENSG00000289307,
MT1F, ENSG00000260148, KIFC3, GOT2, BEAN1, AC010542.4, RRAD, CBFB, RIPOR1, AC027682.6, DPEP2, AC020978.4, NQO1, NQO1-DT, WWP2, PDPR, ST3GAL2, ZNF23, ENSG00000247324, AP1G1, CFDP1, AC009163.7, MLYCD, KLHL36, ZDHHC7,
COX4I1, EMC8, IRF8, FENDRR, CBFA2T3, ACSF3, RPL13, ENSG00000200084, VPS9D1, ZNF276, DEF8, DBNDD1, CCDC92B, CYB5D2, SMTNL2, AC091153.4, SLC13A5, BCL6B, ACADVL, PHF23, TNFSF12, TNFSF12-TNFSF13, DNAH2, ENSG00000214999, ENSG00000288993,
TMEM107, ENSG00000266824, CTC1, PFAS, PIK3R5, PIK3R5-DT, CFAP52, STX8, TMEM220, TMEM220-AS1, ENSG00000285220, HS3ST3A1, ADORA2B, FLCN, ENSG00000264187, TVP23B, LYRM9, ENSG00000266202, TLCD1, SEZ6, ABHD15, ENSG00000264538, RNF135, AC138207.4, SUZ12,
ENSG00000264300, AP2B1, TAF15, AC015849.2, LHX1-DT, DUSP14, ENSG00000289110, MIR4726, STAC2, GRB7, PSMD3, THRA, CDC6, KRT15, NT5C3B, KLHL11, C17orf113, CAVIN1, PSMC3IP, AC067852.5, CNTD1, COA3, NBR2, ENSG00000267340, LOC124904138,
CD300LG, GRN, GPATCH8, PLCD3, FMNL1, ENSG00000267121, ENSG00000267446, WNT3, CDC27, ITGB3, ENSG00000259753, ENSG00000228782, ENSG00000291120, HOXB9, PHB1, PPP1R9B, ANKRD40, VEZF1, ENSG00000280233, SRSF1, ENSG00000266086, HEATR6, ENSG00000267416, TACO1, ENSG00000279369,
SNORD104, SNHG25, SNORA50C, ENSG00000281311, MIR6080, RGS9, CACNG5, SSTR2, ENSG00000264860, ENSG00000265342, TMEM94, FBF1, ENSG00000267676, C1QTNF1, BAHCC1, MAFG, NOTUM, DUS1L, SLC16A3, SECTM1, METRNL, NDC80, METTL4, RAB12, NAPG,
MPPE1, AP001269.4, GATA6-AS1, GATA6, CABYR, ZNF521, KCTD1, DSG2, AC021549.1, FHOD3, HDHD2, MYO5B, TCF4, WDR7, NARS1, ATP8B1, TNFRSF11A, PTGR3, ZNF516, MBP, PLPPR3, CFD, KISS1R, CNN2, ARHGAP45,
ATP5F1D, APC2, ADAMTSL5, BTBD2, TIMM13, SGTA, ZNF556, TLE5, HMG20B, MRPL54, TINCR, NDUFA11, ENSG00000267740, CRB3, MIR6791, ENSG00000268614, XAB2, PET100, ENSG00000268400, PRR36, ANGPTL4, MIR4999, ENSG00000267986, COL5A3, ELOF1,
ZNF136, ZNF709, ENSG00000269755, ENSG00000269242, WDR83OS, ENSG00000269590, PRDX2, THSD8, RTBDN-AS1, RTBDN, FARSA, ADGRL1, PTGER1, SYDE1, LOC124904643, CYP4F22, USE1, CCDC124, ARMC6, SUGP1, MAU2, TSSK6, NDUFA13, ENSG00000258674, ZNF430,
ZNF738, ZNF100, LINC00662, LINC02987, POP4, ENSG00000277013, ENSG00000289539, GPI, ZNF302, SCGB2B2, ENSG00000279329, ZNF792, FXYD7, USF2, PMIS2, HAUS5, HAUS5-DT, LRFN3, ZNF420, AC010632.1, ZFP30, ZNF607, ENSG00000267552, MAP4K1-AS1, MRPS12,
FBXO27, LRFN1, MIR4530, CYP2T1P, CCDC97, LOC105372401, MIR4323, KCNN4, ZNF283, ZNF226, AC138470.2, APOE, IRF2BP1, STRN4, FKRP, MEIS3, EHD2, SACK1E, PPP1R15A, AC026803.2, LHB, FCGRT, LOC105372435, VRK3, ZNF473,
ENSG00000142539, MYBPC2, SYT3, KLK8, KLK10, ZNF600, ZNF468, CACNG8, MIR935, PRPF31, TFPT, LENG8, LENG8-AS1, CDC42EP5, ZNF471, ZNF548, ENSG00000269533, ZNF419, ENSG00000268107, ZNF773, ZNF274, RPS5, MIR4754, CHMP2A, ENSG00000267858,
FAM110C, COLEC11, RNF144A, ASAP2, CYS1, MYCN, RHOB, TP53I3, DNMT3A, FNDC4, ZNF512, ENSG00000259080, FOSL2, GEMIN6, AC010883.3, LRPPRC, ENSG00000288707, ENSG00000276048, CALM2, ENSG00000273269, MSH2, CIMIP6, PNPT1, BCL11A, COMMD1,
PNO1, DNAAF10, ANXA4, TEX261, LOC105374796, ENSG00000258881, CCT7, DGUOK, WBP1, AUP1, HTRA2, CAPG, ENSG00000266931, ANAPC1P2, AC092651.3, EIF2AK3-DT, ZNF514, ENSG00000291176, AC021188.1, SEMA4C, MGAT4A, TXNDC9, EIF5B, RPL31, AC016738.1,
ROSSALIND, ANAPC1, ENSG00000234997, ENSG00000226856, CFAP221, GLI2, TFCP2L1, AC068282.2, ARHGEF4, ARHGEF4-AS1, ZEB2, EPC2, LYPD6B, LYPD6, MIR4785, GRB14, SCN9A, STK39, PPIG, PHOSPHO2, CFAP210, SSB, AC007405.2, CYBRD1, METAP1D,
CHRNA1, LINC01116, LINC01117, AGPS, AGPS-DT, RBM45, HIBCH, MARS2, FTCDNL1, RAPH1, NDUFS1, EEF1B2, CPS1, LANCL1, AC021016.3, OBSL1, AC010735.2, COL4A4, COL4A3, ENSG00000279964, ARMC9, DGKD, ILKAP, ENSG00000225521, LINC03100,
ENSG00000291147, ZCCHC3, SOX12, ENSG00000274269, SNPH, STK35, SLC23A2, TMEM230, CRLS1, MCM8-AS1, FERMT1, PAK5, SNAP25-AS1, ESF1, NDUFAF5, SNRPB2, AL034428.1, PCSK2, AL359511.3, SNX5, MGME1, SEC23B, XRN2, AL117332.1, THBD,
ACSS1, NINL, ENSG00000226465, HM13, NCOA6, ROMO1, NFS1, EPB41L1, DSN1, SAMHD1, TTI1, RPRD1B, TGM2, PIGT, WFDC2, UBE2C, ACOT8, ZSWIM3, AL137078.1, LINC01271, ADNP, CYP24A1, CTCFL, CTSZ, PSMA7,
LAMA5, CABLES2, LINC00659, COL9A3, KCNQ2, LOC105372725, ENSG00000273154, SLC2A4RG, ZNF512B, SAMD10, MYT1, LOC102724023, LOC102724159, RBM11, MRPL39, EVA1C, IFNAR1, ENSG00000289238, IFNGR2, ENSG00000289939, BACE2, MIR3197, MX1, ENSG00000227702, SLC37A1,
ENSG00000228709, UBE2G2, ENSG00000236519, ENSG00000260924, ENSG00000289481, SEPT5-GP1BB, ZNF74, MED15, CRKL, THAP7, THAP7-AS1, LOC107985532, MIR301B, ZDHHC8BP, CABIN1, ADORA2A, LRP5L, ENSG00000226912, ZNRF3-AS1, LIF, LIF-AS2, OSBP2, SFI1, MPST, TST,
CARD10, MICALL1, CSNK1E, CBX6, APOBEC3B, RANGAP1, ZC3H7B, SNU13, SEPTIN3, WBP2NL, SCUBE1-AS2, SCUBE1, PNPLA5, NUP50, NUP50-DT, UPK3A, ATXN10, ENSG00000288754, CERK, MIR6821, PANX2, MAPK12, ENSG00000251322, ITPR1, ITPR1-DT,
BHLHE40-AS1, ENSG00000227110, RAD18, THUMPD3, AC026191.1, PRRT3, BRK1, HRH1, SYN2, PPARG, NUP210, DPH3, OXNAD1, PLCL2, SATB1, ENSG00000228956, THRB, ENSG00000228791, MYD88, GORASP1, TTC21A, RPL14, ENSG00000230084, ZNF445, ZNF852,
ENSG00000186448, ENSG00000233509, P4HTM, LOC124909376, LAMB2, CCDC71, NICN1, ENSG00000283189, AMIGO3, SEMA3F, HYAL1, ZMYND10, PCBP4, RFT1, RPP14, HTD2, SUCLG2, SUCLG2-DT, ENSG00000163602, VGLL3, ARL6, NIT2, SENP7, IFT57, AC108693.2,
ZDHHC23, AC128687.2, AC092468.1, IGSF11, ARHGAP31-AS1, CFAP91, ENSG00000285585, POLQ, GOLGB1, ENSG00000288868, HSPBAP1, PDIA5, ADCY5, MGLL, GATA2, RAB7A, CFAP92, H1-10, TMEM108, TOPBP1, ENSG00000291042, RYK, ENSG00000240006, EPHB1, PCCB,
COPB2, COPB2-DT, NMNAT3, PLSCR4, GYG1, DHX36, LEKR1, MLF1, GOLIM4, AC069243.1, MYNN, PHC3, PLD1, ECT2, TBL1XR1, MCF2L2, PARL, RPSAP31, ENSG00000283765, CLCN2, IGF2BP2, RFC4, RPL39L, GMNC, CCDC50,
MB21D2, OPA1, EEF1A1P23, LOC102724877, LINC01972, LINC01968, PCYT1A, SDHAP4, LRCH3, NELFA, LINC02482, TRMT44, GPR78, ENSG00000258507, HMX1, FBXL5, ZBED11, ENSG00000288606, ADGRA3, SEPSECS, ENSG00000281501, UBE2K, ENSG00000205794, UCHL1, LIMCH1,
OCIAD1, USP46, USP46-DT, SCFD2, FIP1L1, ENSG00000282278, KDR, CLOCK, SPINK2, NOA1, UTP3, ANKRD17, ANTXR2, PRDM8, CFAP299, ENOPH1, TMEM150C, WDFY3, WDFY3-AS2, ARHGAP24, STPG2, ENSG00000214559, TSPAN5, ENSG00000260641, EIF4E,
AC019131.1, LAMTOR3, DNAJB14, BANK1, CENPE, MCUB, CAMK2D, METTL14, METTL14-DT, PCDH10, PCDH10-DT, GAB1, TTC29, LRBA, GATB, ENSG00000287642, ENSG00000288637, LRAT, GUCY1B1, NEK1, GALNT7, IRF2-DT, AC099343.4, ACSL1, ENSG00000286256,
PDLIM3, AHRR, NKD2, ENSG00000188002, SDHAP3, IRX4, ENSG00000249116, OTULIN, OTULIN-DT, AC025754.1, TTC23L, TTC23L-AS1, SKP2, LMBRD2, CPLANE1, CPLANE1-AS1, MIR3650, RICTOR, ENSG00000289196, DAB2, ENSG00000289699, TMEM267, AC114956.3, PELO, ITGA1,
MCIDAS, MTREX, DHX29, SLC38A9, MARVELD2, TMEM171, BTF3, ENSG00000272525, ARHGEF28, AGGF1, ENSG00000285000, WDR41, LHFPL2, COX7C, AC123595.2, ERAP1, RGMB-AS1, WDR36, AC008572.1, APC, MCC, GRAMD2B, SLC27A6, RAPGEF6, ENSG00000197536
